# TOR1AIP1-related limb-girdle muscular dystrophy

Organism: Homo sapiens
Source: Orphanet rare diseases and associated genes

A form of limb-girdle muscular dystrophy, presenting in the first or second decades of life, characterized by slowly progressive proximal and distal muscle weakness and atrophy. Additional manifestations include contractures of the proximal and distal interphalangeal hand joints, rigid spine, restricted pulmonary function, and mild cardiomyopathy.

Associated genes (1):
- TOR1AIP1 (torsin 1A interacting protein 1): disease-causing germline mutation(s) (loss of function), PMID:24856141

Identifier: ORPHA:424261
Parent terms: is a Autosomal recessive limb-girdle muscular dystrophy; is a Qualitative or quantitative defects of Torsin-1A-interacting protein 1
